mmu-miR-671-3p
Mus musculus, Enrichr library TargetScan microRNA 2017

Set type: predicted targets of a microRNA
Resource: http://www.targetscan.org/

Genes (344):
Klf5 Sh3tc2 Foxi1 Brms1l Timm17a Dhcr7 Mark1 Arl13b Spock1 Lsmem1 4933427D14Rik Imp3 Gipc2 Opcml Pax3 Ralbp1 Rnf144a Ttc39c Ptgr3 Jrkl Zfp365 Sox1 Atxn2 Hnrnpul1 Tbc1d22b
Ppm1g Gipr Arhgef40 Zbtb6 Lin9 Upk1b Lman2l Gramd1c Lrrc7 Tcerg1l Grem2 Kbtbd11 Dmrt1 Xylt1 Gstm4 Unc45b Tmcc3 Scara5 Bnc2 Meltf Bicd1 Tchp Mtss1 Oas2 Traip
Pgap3 Scn4a Nell2 Foxo3 Chst5 Mrs2 Hip1 Smim12 Hmgn2 Dhfr Rgs5 Usp48 Trib1 Tirap Tpbg Ss18 Kank1 Ccser2 Vapb Hspa12b Mical3 Arhgef33 Ptp4a1 Has3 Birc3
Prkab2 Cmtm6 Nfkbib Clec11a Jarid2 Cox15 Krt80 Naa25 Foxn3 Adtrp Fgf5 Chdh Pacsin1 Colq Ntrk2 Sema4d Vps53 Icmt Rnase11 Cyp2u1 Emx1 Lrrc10b Cited4 Lrrn1 Fbxl19
Sel1l B4galt7 Rybp Rbm14 Hipk2 Snx18 C1ORF68 C16ORF58 Nfyb Ermp1 Ptpdc1 Fgfbp3 Mex3d Cdkn1c MARC2 Prex1 Rnmt Ppp1r15b Ltbr Nt5c2 Spint2 Fam3d Sufu Rhob Ppp2r2a
Nmt1 Elovl6 Slc72a1 Umodl1 Tbc1d10b Sstr2 Parva Slc18b1 Rhoc Cbx5 Rab22a Hacd1 Gpd1 Acvr1b Pakap Synpo2 Kcna5 Cradd Setbp1 Phf21b Ppp4r3b Nlrp14 Ube2d1 Sbk3 Homer2
Entpd7 Nfatc1 Tenm1 Cacna1c Bmp3 Maf Stc2 Dnajc16 Asphd2 Xpr1 Tfap2c Ptma Pou4f2 Lrrcc1 Galnt1 Gria1 Emx2 Mthfsd Sh3pxd2b Adra1d Pabir3 Unc13a Ccdc32 Trim66 Sema5b
Oxnad1 Foxp2 Awat1 Ywhag Ehf Popdc1 St6galnac5 Prpf4b Zmat3 Acbd5 Il22ra2 Ptprj Clec4a2 Frmd8 Pbx1 Tns1 Pagr1a Zdhhc2 Kif1b Ucn Trak1 Sar1a Gnaz Ca6 Ddt
Cit Nxph3 Aff1 Bmp7 Atf6b Ldlrad4 Srxn1 Ado Auts2 Trps1 Tprg1 Zfp641 Atf7ip Sec22c Tpm3 Cpm Gata2 Zic4 Slc25a1 Bltp3b Tmem11 Pkhd1l1 C22ORF46 Rhbdl3 Rfk
Mgat2 C1ORF27 Rhbdf2 Emp2 Nhsl1 Cldn2 Ppp1r12c Cdca5 Fgf2 Ferry3 Ing1 Pdcd6ip Mfn1 Itga10 Med22 Sox6 Epb41l3 Cfap52 Bysl Il1f10 Endov Igf2bp1 Slc5a2 Taf9b Smad3
Spef1 Mblac1 Bmp1 Hif3a Trim29 Pebp1 Cadm2 Ralgps2 ZNF395 Crk Hmgxb4 Psmb2 Vstm2l Grm6 Fam170b Pcdh19 Vps26a Atp9a Spdef Zswim6 Mpeg1 Tcf7 Arl5b Fbn2 Capzb
Ndor1 Fam76b Usp9x Galnt10 Dffa Cacng7 Rimbp2 Tll2 Ninj1 Exoc7 Tef Mphosph8 Capn15 Myo5a Atp10b Sptssb Klf13 Cenpo Rcan1 Plekha8 Serf2 Atp11a Sdhaf1 Olfm2 Exosc6
Snx24 Ntng1 Slc25a17 Stam Ikzf2 B3galt5 Ccdc3 Stxbp5 Heatr1 Fbxo32 Il13 Npas3 Bhlhe22 Nkx2-3 C5ORF64 Bcl7a Smim15 Srrm3 Gpr12 C1QTNF8 Ccdc71l Zfp318 Fam117b Boll Six2
Haghl Septin3 Bcor Kctd12 Rims3 Tbx21 Ksr2 Ipo8 Fbxl16 Tead2 Dip2a Shc3 Aldh9a1 Gpbp1 Zfc3h1 Cdc14a Dgkg P2rx7 Rnd3
